PLXNB1 human tf ARCHS4 coexpression
Homo sapiens, Enrichr library ARCHS4 TFs Coexp

Set type: genes whose expression correlates most with the named gene across public RNA-seq samples
Resource: http://amp.pharm.mssm.edu/archs4

Genes (299):
A2M, ABAT, ABCA2, AC138969.4, ACAP3, ACIN1, ADCY6, ADD1, ADGRB1, ADGRB2, ADGRL1, AFDN, AGAP1, AGAP3, AGFG2, AGRN, AGT, AKT1, ALDH4A1, ALS2CL, ANAPC2, APP, ARFGAP1, ARHGAP33, ARHGAP35,
ARHGAP39, ARHGEF10L, ARHGEF16, ARHGEF17, ARHGEF4, ARVCF, ATN1, ATRN, B4GALNT3, B4GALNT4, BCAM, BCAR1, BICDL2, BOK, BTBD2, C2orf72, CABIN1, CADM4, CAMSAP3, CASKIN2, CCDC78, CCDC85C, CCNL2, CDC42BPB, CDC42BPG,
CDK18, CELSR1, CELSR2, CELSR3, CEP170B, CGN, CHPF, CHRD, CIC, CLIP2, CLSTN1, CLSTN3, CLUH, CMTM4, CNOT12, COL18A1, COL27A1, CPSF1, CRACDL, CRACR2B, CROCC, CTIF, CTNND1, CUEDC1, CUL7,
CX3CL1, DAAM2, DAB2IP, DAG1, DLG5, DMPK, DNAJB2, DVL1, DVL3, EBF4, EFHD1, ELMO3, EPHB4, EPHX1, EPS8L2, ERBB3, ERF, ESRP2, EVPL, FARP1, FASN, FBRSL1, FBXL19, FGFR3, FGFR4,
FMNL2, FOXP4, GAK, GDI1, GIGYF1, GOLGA2P7, GPC1, GPRC5B, GPT2, HECTD4, HID1, HIP1R, HS6ST1, HSF4, IDUA, IFT140, IGSF8, INF2, INPPL1, INTS1, ITIH2, JUP, KIF12, KIF1A, KIFC2,
KLC2, LAMA5, LAMB2, LENG8, LLGL1, LLGL2, LMTK3, LRIG1, LRP3, LRP5, LSR, LSS, LTBP3, LZTS2, MAN2C1, MAPK15, MAPK8IP1, MAPK8IP3, MAST2, MCF2L, MEGF8, MICAL3, MICALL2, MINK1, MLPH,
MPRIP, MROH1, MST1, MST1P2, MTA1, MTCL2, MTSS2, MYH14, MYRF, MZF1, NCOR2, NDRG2, NDST1, NECTIN1, NEURL4, NFE2L1, NHSL3, NISCH, NLGN2, NPDC1, NPIPA1, NRBP2, NUMA1, OBSL1, OPLAH,
PACS2, PC, PCDH1, PCNX3, PCYT2, PDZD4, PHLDB1, PIK3R2, PILRB, PKD1, PKD1P1, PKP3, PKP4, PLCG1, PLEKHA6, PLEKHB1, PLEKHG5, PLEKHH1, PLXNA1, PLXNA3, PLXNB2, PLXNB3, PNPLA7, POR, PPP1R16A,
PPP6R2, PRR12, PRR36, PRRC2A, PRRC2B, PRSS22, PTK7, PTOV1, PTPN23, PTPRF, PTPRS, PTPRU, RAB11FIP3, RABL6, RAI1, RALGDS, RAPGEF3, RAPGEFL1, RGL3, RHBDF1, RHPN1, RP11-1212A22.1, RP11-5A19.5, RP11-958N24.1, RP5-1187M17.10,
RRBP1, RTEL1-TNFRSF6B, RTKN, RUSF1, SACK1H, SBF1, SCAF1, SCAP, SCNN1A, SCRIB, SEC16A, SEMA3B, SEMA3F, SEMA4C, SEMA4G, SEPTIN8, SERPINF2, SGSM2, SH2B1, SH3GLB2, SHC2, SHROOM3, SIN3B, SIX5, SLC12A4,
SLC22A23, SLC25A29, SLC26A1, SLC29A2, SNRNP70, SNX33, SOX13, SPTAN1, SPTBN1, SPTBN2, SREBF1, SREBF2, SRRM2, SSH3, SYMPK, SYNGAP1, TAF1C, TAOK2, TBC1D16, TBC1D9B, TEAD3, THRA, TJP2, TJP3, TMC4,
TMEM132A, TMEM184A, TMEM259, TMEM63B, TMEM94, TNK2, TNPO2, TNRC18, TNS2, TOM1L2, TSC2, TSPAN9, TUBGCP6, ULK1, VWA1, WDR6, WDR90, WNK2, ZC3H7B, ZMIZ2, ZNF219, ZNF512B, ZNF664, ZSWIM8
